microRNA set: cyclooxygenase pathway
Species: Homo sapiens
Database: miEAA, miRPathDB GO Biological process mature

microRNAs (1):
- hsa-miR-146a-5p
